HOXD4 (homeobox D4)
Homo sapiens, ChEA3 tissue library, breast

Content: genes co-expressed with the factor in samples of this tissue

Co-expressed genes (300):
EGLN1P1, RP11-172C16.4, CD40, RPL6P2, RP11-832N8.1, TRBV10-3, KCNV2, SDHCP1, PITX3, SOX21, PRSS3P5, RP11-12D5.3, CLIC4P3, CTBP2P3, AC016696.1, RP11-347H15.6, TOMM22P3, RP11-113D6.3, PSMA3P1, IFNA5, SYF2P1, IGHV3-54, RP11-788A1.1, OR10B1P, WBP1LP11,
TSEN15P3, KRTAP9-12P, RP11-158C21.2, RP1-144C9.2, RPL12P45, FKBP4P8, RP11-350E12.5, RP11-457P14.6, HTR1A, ZACNP1, RPL12P40, RPL30P6, FTLP16, MYO1H, KRTAP12-4, SLC22A11, AC006326.3, RP11-758I14.2, RP11-643N23.2, SLC6A18, RP5-1014O16.1, H1-7, AC114783.1, RP4-620E11.5, OR5F2P,
NAP1L4P2, OR7E97P, SLC66A2P1, KRT18P14, RP11-136I13.1, RPL23AP3, JPH3, CD300C, PPY, OR7A10, GSTM2P1, REM2, CNN2P1, KRTAP10-12, OR10H5, IL27, RP6-29D12.2, CHCHD4P5, OR2J3, SIGLEC1, KRT3, CFL1P8, OR51A5P, OR13J1, RP11-139E19.2,
OR2AG2, TRGV5P, RPL23AP41, PHOX2A, OR6C75, GPHB5, TMEM59L, PAICSP2, PRM2, LETM1P2, HMGN2P21, RP11-368M16.6, MTND4P8, GEMIN8P3, RP11-629P16.1, RPL12P18, RPSAP65, KRT35, OR5M3, TEX44, ACTL7A, GLRA4, TSEN2P1, FKBP4P7, PRM3,
CDV3P1, GK2, AC005255.6, RPL23AP83, ASIP, TMEM38A, DEFT1P, TRBV29OR9-2, CDH16, RPL17P35, RPL36AP33, MYBPC3, CYCSP44, RP11-216M21.8, RABGEF1, RP11-566K19.8, QRFP, RP11-328P23.2, CYCSP40, OR7E19P, RP11-320P11.1, OR7H1P, TRBV7-2, RP11-639F1.3, STOML1,
ESPNL, ERVW-2, LRRC3C, SLC29A4P1, NYNRIN, SLC5A11, RP11-535I24.2, RP4-673D20.3, LCN8, ATP6V1E1P1, RP11-388E23.3, ZNRF4, RP11-160N1.8, FAM25BP, C20orf202, CTD-2571E19.3, NKX6-1, MAPKAPK5P1, SUPT20HL1, CCM2L, OR6L1P, SLC25A5P9, RP11-77O7.1, ADGRB2, SPATA31F3,
AL356806.3, RP11-374M1.10, GS1-388B5.3, RP11-336N8.2, RP11-767C4.1, RP11-478C1.8, DPF1, KIF4B, MBL3P, TNFRSF8, RAB6B, TNP2, OR7E154P, RCC2P4, APOBR, YPEL4, RP11-415K20.1, MAGEE2, RP11-203F10.1, CTD-2021A8.2, RP11-340I6.5, CNIH2, RP11-561N12.5, KIR2DS4, OR14K1,
OR9Q2, OR8D2, FGD2, CTD-2195M18.2, C11orf87, SAGE3P, FTLP4, SCRT1, RPL35AP35, SLX9P3, MAFA, RPL12P43, RP11-146D12.5, TARS2P1, RP11-364M6.1, ZNF584, CTD-2026D23.1, RPS17P8, SLC25A47P1, ZSCAN1, CYP11B2, TRBV20OR9-2, SOX3, DKKL1P1, OR51V1,
ABC12-47964100C23.1, PPT2, AC012354.8, RP11-1166P10.6, IGHV1-24, PAICSP3, RPN1, CDRT15, SLC6A2, RPL23AP72, SIGLEC20P, PRPF40B, PPP2R2B, SRRM4, CICP11, SEMA7A, RP1-319M7.2, RP4-756H11.4, TRIM60P19, PHKG1P2, ABCC6P2, DBX1, GPR148, BHLHE23, TEX26,
PROK1, SCN2B, HNRNPDLP4, MLLT1, DNAH17, ALG1L12P, ERP29P1, CHCT1, RP4-593M8.1, RP11-555K2.2, BSN, USP17L5, NPAS4, OR8R1P, GAST, GPC5, ARF1P3, RP11-344N17.12, RPS2P1, TRBV11-3, ZNF491, RUNDC3B, OR2Y1, RP11-613E4.4, ATP5MC2P1,
CTD-2587H24.1, RPL23AP12, VPS37D, RP11-568K15.2, FAM166AP10, AC118758.1, DOCK11P1, FMNL3, RP11-497H16.7, RP1-95L4.4, CD4, TMEM240, SUMO2P3, HGH1, RP11-814E24.3, RP11-219H23.2, ASMT, GARIN5B, FAM153CP, TEX13D, ALX1, NPM1P38, DGKG, HMGB3P23, TPT1P8,
PRDM10, RP11-149F8.4, SFRP5, OR51T1, ABHD17AP9, TMEM179, PCMTD1P2, MYRF, NTRK1, RP11-740N7.4, RP11-385J1.3, SLC22A25, SOBP, SOX8, RP11-86K22.1, OR7M1P, RP11-589C21.2, ISM2, ANKRD23, OR7A15P, JHY, RP11-302F12.2, WAS, KRTAP5-4, LRRC72
